microRNA set: MAN2A2
Species: Homo sapiens
Database: miEAA, miRTarBase mature

microRNAs (25):
- hsa-miR-6816-3p
- hsa-miR-6813-3p
- hsa-miR-6810-3p
- hsa-miR-1224-3p
- hsa-miR-484
- hsa-miR-6131
- hsa-miR-6727-3p
- hsa-miR-3663-5p
- hsa-miR-192-5p
- hsa-miR-6752-3p
- hsa-miR-6790-3p
- hsa-miR-1245a
- hsa-miR-4715-3p
- hsa-miR-6513-3p
- hsa-miR-1252-5p
- hsa-miR-4755-3p
- hsa-miR-6848-3p
- hsa-miR-6801-3p
- hsa-miR-215-5p
- hsa-miR-640
- hsa-miR-6821-3p
- hsa-miR-378a-5p
- hsa-miR-8079
- hsa-miR-6843-3p
- hsa-miR-4722-3p
